ERN1 (endoplasmic reticulum to nucleus signaling 1)
Homo sapiens, KEA3, GTEx.coexp library

Content: genes co-expressed with the kinase across GTEx samples

Co-expressed genes (300):
ABCC3 ABCF3 ACP2 ACSF3 ACTR3C ADPGK AKAP17A AKAP7 AKR7A3 ALAS1 ALG2 ALG5 ALKAL2 AMY2B ANKHD1 ANXA4 AQP12B ARFGAP3 ARFIP2 ARHGAP18 ARHGEF28 ARHGEF38 ARMCX5 ARSD ARSL
ATF6 ATXN7 AUP1 B4GALT3 BAIAP2L1 BET1L BHLHA15 BICDL2 CCDC186 CD46 CEL CELA2A CELA2B CELA3A CELA3B CELP CFTR CHST4 CIB1 CLPS CMTM8 COASY COG3 COMTD1 COPZ1
CPA1 CPA2 CPB1 CRACR2B CTNS CTRB1 CTRB2 CTRC CTRL CUZD1 CYP11B1 DAP DCAF11 DDOST DERL2 DHRS12 DNAJB9 DNAJC1 DNAJC3 DPAGT1 DUSP16 EDEM2 EEF1AKMT3 EIF2AK3 EIF4EBP1
ELAPOR1 EML4 EOLA2 EPB41L4B ERGIC1 ERICH5 ERO1B ERP27 ERP29 ERP44 FAAH2 FAM174B FAM3B FANCF FBXL8 FDX1 FKBP11 FNDC3A FOXA2 FOXA3 FURIN GCG GFI1 GGA2 GIPC2
GMPPA GNMT GP2 GPR108 GRAMD1A GTF2E2 HDHD3 HERPUD1 HM13 HOMER2 HSD17B8 IFRD1 IL22RA1 INS INSR IRAK4 JADE3 JTB KCNJ5 KCNK3 KCNQ1 KCTD14 KIRREL2 KLK1 KRT18
KRTCAP3 KSR1 LINC00339 LINC01238 LINC01829 LINC01942 LINC02532 LMAN2 LMF2 LNX2 LPCAT3 LRRC59 LSR MAP3K15 MAP3K21 MBOAT4 MCOLN3 MKNK1 MNX1 MNX1-AS2 MOGS MYDGF N4BP2 NAA16 NCLN
NEU1 NEURL3 NHSL3 NIT1 NOB1 NONO NR5A2 ODR4 OGFOD2 ONECUT1 OS9 OSBP P2RX4 P4HB PABPC1L PACSIN2 PAFAH2 PDCD4 PDIA2 PDX1 PGAP6 PGCKA1 PGGHG PGM3 PHETA1
PLA2G1B PLEKHH3 PLPP5 PLPP6 PNKP PNLIP PNLIPRP1 POLR1D POR PPP2R2D PPY2P PRDX4 PRELID1 PRSS1 PRSS16 PRSS3 PSD4 PSMD6 PTF1A PTGER4 PTPN2 PWWP2B PYY2 RAB27A RARRES2
RASEF RBM47 RBPJL REG1A RER1 RFX6 RHOXF1P1 RNF186 RPH3AL RRBP1 SCTR SEC16A SEC23B SEC61A1 SEC61B SEC63 SEL1L SERP1 SERPINA4 SERPINI2 SGSH SGSM3 SH3YL1 SIDT2 SIL1
SLC25A45 SLC30A2 SLC30A7 SLC30A8 SLC33A1 SLC35A2 SLC38A10 SLC38A5 SLC39A5 SLC39A7 SLC43A1 SLC50A1 SLC67A2 SLC8B1 SMPDL3B SND1 SOAT1 SPCS3 SPINK1 SRPRA SRPRB SSR2 SSR4 STX5 SURF4
SYAP1 SYCN SYVN1 TBC1D30 TC2N TCIRG1 TECPR1 TIMCC TM7SF2 TM7SF3 TM9SF1 TMED11P TMED2 TMED6 TMED9 TMEM138 TMEM208 TMEM214 TMEM258 TMEM39A TMEM51 TMEM97 TMUB1 TOR1AIP2 TP53INP1
TPST2 TRABD TRIM27 TRIM5 TRPC4AP TRPV6 TSEN54 TTC17 TXNDC11 UBA5 UBXN4 VAV2 WDFY2 WDR55 XBP1 XPNPEP1 YIPF3 ZFPM1 ZNF275 ZNF33B ZNF524 ZNF700 ZNF710 ZNF75D ZNF836
